Organism: Rattus norvegicus
Source: miEAA, MNDR mature

microRNAs (1):
- rno-miR-21-5p

microRNA set: Glioblastoma
